microRNA set: GGGCUAA
Species: Gallus gallus
Database: miEAA, miRBase Seed family mature

microRNAs (1):
- gga-miR-6644-3p
